UAUACAA
Mus musculus, miEAA, miRBase Seed family mature

microRNAs (5):
mmu-let-7a-1-3p mmu-miR-98-3p mmu-let-7b-3p mmu-let-7c-2-3p mmu-let-7f-1-3p
